Gene set: pry-1
Species: Caenorhabditis elegans
Database: WormEnrichr library Gene Interaction Hubs BioGRID 2018
Set type: interaction partners of the named gene

Genes (25):
- zfp-1 (Zinc finger protein zfp-1)
- pop-1 (Protein pop-1)
- dpy-30 (Dosage compensation protein dpy-30)
- cdk-11.1 (Cyclin-dependent kinase 11.1)
- htz-1 (Histone H2A.V)
- lin-40 (DIOX_N domain-containing protein;ELM2 domain-containing protein)
- let-756 (Protein let-756)
- kin-20 (Casein kinase I isoform delta)
- pdcd-2 (MYND-type domain-containing protein)
- rars-2 (putative arginine--tRNA ligase, mitochondrial)
- mys-1 (Histone acetyltransferase Tip60 homolog)
- ceh-32 (Homeobox protein ceh-32)
- ham-3 (SWI/SNF chromatin-remodeling accessory subunit 1)
- ceh-18 (Homeobox protein ceh-18;POU domain protein)
- bar-1 (Beta-catenin/armadillo-related protein 1)
- F49C12.11 (Translation machinery-associated protein 7 homolog)
- egl-30 (Guanine nucleotide-binding protein subunit alpha)
- mab-5 (Homeobox protein mab-5)
- lin-59 (putative histone-lysine N-methyltransferase lin-59)
- lin-35 (Retinoblastoma-like protein homolog lin-35)
- din-1 (Daf-12-interacting protein 1)
- swsn-9 (Bromo domain-containing protein)
- ptr-4 (SSD domain-containing protein)
- gex-3 (Membrane-associated protein gex-3)
- peb-1 (FLYWCH-type zinc finger-containing protein peb-1)
